# competitive fitness: increased (part 2 of 11)

Organism: Saccharomyces cerevisiae S288C
Source: Saccharomyces Genome Database phenotype annotations

The ability of a mutant strain to grow or survive under conditions of direct competition with wild type or other mutants.

Genes whose perturbation gives this phenotype, continued:
- SIP18: null, competitive growth, minimal medium, Relative fitness score: 1.02 PMID:18622397; null, homozygous diploid, competitive growth, glycerol medium (YPG) PMID:23103169; null, homozygous diploid, competitive growth, rich medium (YPD) w/6% ethanol (ETH) PMID:23103169
- ALP1: null, competitive growth, minimal medium, Relative fitness score: 1.015 PMID:18622397; null, homozygous diploid, competitive growth, glycerol medium (YPG) PMID:23103169; null, homozygous diploid, competitive growth, rich medium (YPD) w/6% ethanol (ETH) PMID:23103169
- LEU4 (2-isopropylmalate synthase LEU4): null, competitive growth, minimal medium, Relative fitness score: 1.002 PMID:18622397
- FAP1: null, competitive growth, minimal medium, Relative fitness score: 1.013 PMID:18622397
- PRR2: null, competitive growth, minimal medium, Relative fitness score: 1.002 PMID:18622397
- NDE1: null, homozygous diploid, competitive growth, glycerol medium (YPG) PMID:23103169; null, homozygous diploid, competitive growth, rich medium (YPD) w/6% ethanol (ETH) PMID:23103169; null, homozygous diploid, competitive growth, synthetic complete medium (SC) PMID:23103169
- PHO2: null, competitive growth, minimal medium, Relative fitness score: 1.001 PMID:18622397
- POP1: reduction of function, competitive growth, minimal medium, Relative fitness score: 1.005 PMID:18622397
- ATF2: null, homozygous diploid, competitive growth, glycerol medium (YPG) PMID:23103169
- DCN1: null, competitive growth, minimal medium, Relative fitness score: 1.008 PMID:18622397
- YJL152W: null, competitive growth, minimal medium, Relative fitness score: 1.034 PMID:18622397
- AVT7: null, competitive growth, minimal medium, Relative fitness score: 1.007 PMID:18622397
- SET5: null, competitive growth, minimal medium, Relative fitness score: 1.001 PMID:18622397; null, homozygous diploid, competitive growth, synthetic complete medium (SC) PMID:23103169
- ATP10: null, homozygous diploid, competitive growth, synthetic complete medium (SC) PMID:23103169
- GSP2: null, homozygous diploid, competitive growth, rich medium (YPD) w/6% ethanol (ETH) PMID:23103169
- GTA1: null, homozygous diploid, competitive growth, conditions that mimic Phase II of a batch fermentation (equi PMID:24040173
- THI73: null, competitive growth, minimal medium, Relative fitness score: 1.003 PMID:18622397
- SIM1: null, competitive growth, minimal medium, Relative fitness score: 1.005 PMID:18622397; null, homozygous diploid, competitive growth, glycerol medium (YPG) PMID:23103169; null, homozygous diploid, competitive growth, rich medium (YPD) w/6% ethanol (ETH) PMID:23103169; 1 more
- GPA2: null, competitive growth, minimal medium, Relative fitness score: 1.03 PMID:18622397
- FRE1: null, homozygous diploid, competitive growth, conditions that mimic Phase I of a batch fermentation (equiv PMID:24040173; null, homozygous diploid, competitive growth, conditions that mimic Phase II of a batch fermentation (equi PMID:24040173
- DAL7: null, competitive growth, minimal medium, Relative fitness score: 1.002 PMID:18622397
- SAP185: null, competitive growth, minimal medium, Relative fitness score: 1.019 PMID:18622397; null, homozygous diploid, competitive growth, synthetic complete medium (SC) PMID:23103169
- FIS1: null, competitive growth, YPD PMID:23103169; null, homozygous diploid, competitive growth, glycerol medium (YPG) PMID:23103169; null, homozygous diploid, competitive growth, rich medium (YPD) w/6% ethanol (ETH) PMID:23103169; 3 more
- HXK2: null, homozygous diploid, competitive growth, synthetic complete medium (SC) PMID:23103169; null, homozygous diploid, competitive growth, conditions that mimic Phase II of a batch fermentation (equi PMID:24040173
- PRP5: reduction of function, competitive growth, minimal medium, Relative fitness score: 1.001 PMID:18622397
- YDL023C: null, competitive growth, YPD PMID:23103169; null, homozygous diploid, competitive growth, glycerol medium (YPG) PMID:23103169; null, homozygous diploid, competitive growth, rich medium (YPD) w/6% ethanol (ETH) PMID:23103169; 2 more
- YDR444W: null, competitive growth, minimal medium, Relative fitness score: 1.018 PMID:18622397
- CUS1: reduction of function, competitive growth, minimal medium, Relative fitness score: 1.003 PMID:18622397
- OAC1: null, competitive growth, minimal medium, Relative fitness score: 1.012 PMID:18622397; null, homozygous diploid, competitive growth, synthetic complete medium (SC) PMID:23103169
- MTL1: null, homozygous diploid, competitive growth, glycerol medium (YPG) PMID:23103169
- ECM10: null, competitive growth, minimal medium, Relative fitness score: 1.002 PMID:18622397
- YAL045C: null, competitive growth, minimal medium, Relative fitness score: 1.004 PMID:18622397; null, homozygous diploid, competitive growth, synthetic complete medium (SC) PMID:23103169
- EMC1 (Emc1p): null, homozygous diploid, competitive growth, synthetic complete medium (SC) PMID:23103169
- KEX1: null, competitive growth, minimal medium, Relative fitness score: 1.009 PMID:18622397
- FRD1: null, competitive growth, minimal medium, Relative fitness score: 1.004 PMID:18622397
- COS111: null, competitive growth, minimal medium, Relative fitness score: 1.004 PMID:18622397
- NGR1: null, competitive growth, minimal medium, Relative fitness score: 1.007 PMID:18622397; null, homozygous diploid, competitive growth, synthetic complete medium (SC) PMID:23103169
- YNL195C: null, competitive growth, minimal medium, Relative fitness score: 1.004 PMID:18622397
- GSF2: null, homozygous diploid, competitive growth, synthetic complete medium (SC) PMID:23103169
- CSN9: null, homozygous diploid, competitive growth, conditions that mimic Phase II of a batch fermentation (equi PMID:24040173
- RPB2: reduction of function, competitive growth, minimal medium, Relative fitness score: 1.014 PMID:18622397
- TMA10: null, competitive growth, minimal medium, Relative fitness score: 1.02 PMID:18622397
- PSR1: null, competitive growth, minimal medium, Relative fitness score: 1.027 PMID:18622397; null, homozygous diploid, competitive growth, glycerol medium (YPG) PMID:23103169; null, homozygous diploid, competitive growth, rich medium (YPD) w/6% ethanol (ETH) PMID:23103169; 3 more
- BOP2: null, homozygous diploid, competitive growth, synthetic oak exudate medium (OAK) PMID:23103169
- AIM4: null, homozygous diploid, competitive growth, conditions that mimic Phase I of a batch fermentation (equiv PMID:24040173; null, homozygous diploid, competitive growth, conditions that mimic Phase II of a batch fermentation (equi PMID:24040173
- UGX2: null, competitive growth, minimal medium, Relative fitness score: 1.001 PMID:18622397
- PPZ2: null, competitive growth, minimal medium, Relative fitness score: 1.003 PMID:18622397
- MRX21: null, competitive growth, minimal medium, Relative fitness score: 1.029 PMID:18622397
- UBP6 (ubiquitin-specific protease UBP6): null, homozygous diploid, competitive growth, glycerol medium (YPG) PMID:23103169
- NCA2: null, homozygous diploid, competitive growth, glycerol medium (YPG) PMID:23103169
- YER034W (uncharacterized protein): null, competitive growth, minimal medium, Relative fitness score: 1.002 PMID:18622397; null, homozygous diploid, competitive growth, glycerol medium (YPG) PMID:23103169; null, homozygous diploid, competitive growth, rich medium (YPD) w/6% ethanol (ETH) PMID:23103169
- YEL045C: null, homozygous diploid, competitive growth, conditions that mimic Phase II of a batch fermentation (equi PMID:24040173
- SPT2: null, homozygous diploid, competitive growth, synthetic complete medium (SC) PMID:23103169; null, homozygous diploid, competitive growth, synthetic oak exudate medium (OAK) PMID:23103169; null, homozygous diploid, competitive growth, conditions that mimic Phase I of a batch fermentation (equiv PMID:24040173
- TPI1: reduction of function, competitive growth, minimal medium, Relative fitness score: 1.011 PMID:18622397
- ISD11: reduction of function, competitive growth, minimal medium, Relative fitness score: 1.011 PMID:18622397
- TAL1: null, competitive growth, minimal medium, Relative fitness score: 1.024 PMID:18622397
- ZDS2: null, competitive growth, minimal medium, Relative fitness score: 1.021 PMID:18622397
- SMT1: null, homozygous diploid, competitive growth, synthetic complete medium (SC) PMID:23103169
- YKL115C: null, homozygous diploid, competitive growth, glycerol medium (YPG) PMID:23103169
- OCA2: null, competitive growth, YPD PMID:23103169; null, homozygous diploid, competitive growth, synthetic oak exudate medium (OAK) PMID:23103169
- XBP1: null, homozygous diploid, competitive growth, glycerol medium (YPG) PMID:23103169; null, homozygous diploid, competitive growth, rich medium (YPD) w/6% ethanol (ETH) PMID:23103169; null, homozygous diploid, competitive growth, synthetic oak exudate medium (OAK) PMID:23103169
- YJR128W: null, competitive growth, minimal medium, Relative fitness score: 1.02 PMID:18622397; null, homozygous diploid, competitive growth, synthetic complete medium (SC) PMID:23103169
- SNF11: null, homozygous diploid, competitive growth, glycerol medium (YPG) PMID:23103169; null, homozygous diploid, competitive growth, rich medium (YPD) w/6% ethanol (ETH) PMID:23103169
- USA1: null, competitive growth, minimal medium, Relative fitness score: 1.008 PMID:18622397; null, homozygous diploid, competitive growth, glycerol medium (YPG) PMID:23103169; null, homozygous diploid, competitive growth, rich medium (YPD) w/6% ethanol (ETH) PMID:23103169; 1 more
- AIM21: null, competitive growth, minimal medium, Relative fitness score: 1.001 PMID:18622397
- APQ12: null, homozygous diploid, competitive growth, glycerol medium (YPG) PMID:23103169; null, homozygous diploid, competitive growth, synthetic complete medium (SC) PMID:23103169
- SPC42 (Spc42p): reduction of function, competitive growth, minimal medium, Relative fitness score: 1.002 PMID:18622397
- LAP3: null, competitive growth, minimal medium, Relative fitness score: 1.006 PMID:18622397
- AYT1: null, competitive growth, minimal medium, Relative fitness score: 1.008 PMID:18622397
- HXT3: null, homozygous diploid, competitive growth, glycerol medium (YPG) PMID:23103169; null, homozygous diploid, competitive growth, synthetic complete medium (SC) PMID:23103169
- GPP1: null, competitive growth, YPD PMID:23103169; null, homozygous diploid, competitive growth, glycerol medium (YPG) PMID:23103169; null, homozygous diploid, competitive growth, rich medium (YPD) w/6% ethanol (ETH) PMID:23103169; 2 more
- PET130: null, competitive growth, minimal medium, Relative fitness score: 1.006 PMID:18622397
- HAT1: null, homozygous diploid, competitive growth, glycerol medium (YPG) PMID:23103169
- LSC2: null, homozygous diploid, competitive growth, rich medium (YPD) w/6% ethanol (ETH) PMID:23103169
- ART5: null, homozygous diploid, competitive growth, rich medium (YPD) w/6% ethanol (ETH) PMID:23103169
- IBD2 (Ibd2p): null, competitive growth, minimal medium, Relative fitness score: 1.015 PMID:18622397
- DAK2: null, competitive growth, minimal medium, Relative fitness score: 1.003 PMID:18622397
- SCC2: reduction of function, competitive growth, minimal medium, Relative fitness score: 1.003 PMID:18622397
- SCM3: reduction of function, competitive growth, minimal medium, Relative fitness score: 1.001 PMID:18622397
- SNX4: null, competitive growth, minimal medium, Relative fitness score: 1.009 PMID:18622397
- FSF1: null, competitive growth, minimal medium, Relative fitness score: 1.006 PMID:18622397
- ECM9: reduction of function, competitive growth, minimal medium, Relative fitness score: 1.005 PMID:18622397
- VAS1: reduction of function, competitive growth, minimal medium, Relative fitness score: 1.002 PMID:18622397
- YJL068C: null, competitive growth, minimal medium, Relative fitness score: 1.001 PMID:18622397
- HEM15: reduction of function, competitive growth, minimal medium, Relative fitness score: 1.001 PMID:18622397
- SEC28: null, homozygous diploid, competitive growth, glycerol medium (YPG) PMID:23103169; null, homozygous diploid, competitive growth, rich medium (YPD) w/6% ethanol (ETH) PMID:23103169; null, homozygous diploid, competitive growth, synthetic complete medium (SC) PMID:23103169; 1 more
- GID11: null, competitive growth, minimal medium, Relative fitness score: 1.005 PMID:18622397
- SAK1: null, competitive growth, minimal medium, Relative fitness score: 1.014 PMID:18622397; null, homozygous diploid, competitive growth, glycerol medium (YPG) PMID:23103169
- AZR1: null, competitive growth, minimal medium, Relative fitness score: 1.004 PMID:18622397
- PFA5: null, competitive growth, minimal medium, Relative fitness score: 1.006 PMID:18622397
- RNR3: null, competitive growth, minimal medium, Relative fitness score: 1.006 PMID:18622397; null, homozygous diploid, competitive growth, rich medium (YPD) w/6% ethanol (ETH) PMID:23103169
- SUR1: null, homozygous diploid, competitive growth, glycerol medium (YPG) PMID:23103169
- BIO3: null, competitive growth, minimal medium, Relative fitness score: 1.003 PMID:18622397; null, homozygous diploid, competitive growth, glycerol medium (YPG) PMID:23103169
- RCK2: null, competitive growth, minimal medium, Relative fitness score: 1.008 PMID:18622397; null, homozygous diploid, competitive growth, rich medium (YPD) w/6% ethanol (ETH) PMID:23103169; null, homozygous diploid, competitive growth, synthetic complete medium (SC) PMID:23103169
- TIR4: null, competitive growth, minimal medium, Relative fitness score: 1.001 PMID:18622397
- TMA22: null, competitive growth, YPD PMID:23103169
- NTE1: null, competitive growth, minimal medium, Relative fitness score: 1.002 PMID:18622397; null, homozygous diploid, competitive growth, glycerol medium (YPG) PMID:23103169
- YGR051C: null, competitive growth, minimal medium, Relative fitness score: 1.01 PMID:18622397; null, homozygous diploid, competitive growth, synthetic complete medium (SC) PMID:23103169
- BNA1: null, homozygous diploid, competitive growth, rich medium (YPD) w/6% ethanol (ETH) PMID:23103169
- IRC9: null, competitive growth, minimal medium, Relative fitness score: 1.033 PMID:18622397
- KAR1: reduction of function, competitive growth, minimal medium, Relative fitness score: 1.010 PMID:18622397
- SFA1: null, homozygous diploid, competitive growth, rich medium (YPD) w/6% ethanol (ETH) PMID:23103169
- YGR290W: null, competitive growth, minimal medium, Relative fitness score: 1.005 PMID:18622397
- MPC2: null, homozygous diploid, competitive growth, rich medium (YPD) w/6% ethanol (ETH) PMID:23103169
- HEM1: reduction of function, competitive growth, minimal medium, Relative fitness score: 1.011 PMID:18622397
- ORC1: reduction of function, competitive growth, minimal medium, Relative fitness score: 1.004 PMID:18622397
- YDR133C: null, homozygous diploid, competitive growth, rich medium (YPD) w/6% ethanol (ETH) PMID:23103169
- CSM4: null, competitive growth, minimal medium, Relative fitness score: 1.018 PMID:18622397
- SIP1: null, competitive growth, minimal medium, Relative fitness score: 1.008 PMID:18622397
- YOR186W: null, homozygous diploid, competitive growth, glycerol medium (YPG) PMID:23103169; null, homozygous diploid, competitive growth, synthetic complete medium (SC) PMID:23103169; null, homozygous diploid, competitive growth, conditions that mimic Phase II of a batch fermentation (equi PMID:24040173
- YGL235W: null, competitive growth, minimal medium, Relative fitness score: 1.003 PMID:18622397
- YGR069W: null, homozygous diploid, competitive growth, glycerol medium (YPG) PMID:23103169; null, homozygous diploid, competitive growth, synthetic oak exudate medium (OAK) PMID:23103169
- BBC1: null, homozygous diploid, competitive growth, conditions that mimic Phase II of a batch fermentation (equi PMID:24040173
- MAK32: null, competitive growth, minimal medium, Relative fitness score: 1.03 PMID:18622397; null, homozygous diploid, competitive growth, glycerol medium (YPG) PMID:23103169; null, homozygous diploid, competitive growth, synthetic complete medium (SC) PMID:23103169; 1 more
- GRX4: null, competitive growth, minimal medium, Relative fitness score: 1.011 PMID:18622397; null, homozygous diploid, competitive growth, glycerol medium (YPG) PMID:23103169
- BUD2: null, competitive growth, minimal medium, Relative fitness score: 1.018 PMID:18622397
- PET9: reduction of function, competitive growth, minimal medium, Relative fitness score: 1.005 PMID:18622397
- MCO32: null, homozygous diploid, competitive growth, glycerol medium (YPG) PMID:23103169
- PXP2: null, competitive growth, minimal medium, Relative fitness score: 1.02 PMID:18622397
- MVP1: null, homozygous diploid, competitive growth, synthetic complete medium (SC) PMID:23103169
- YGL260W: null, competitive growth, minimal medium, Relative fitness score: 1.002 PMID:18622397
- YKL136W: null, homozygous diploid, competitive growth, synthetic complete medium (SC) PMID:23103169
- IML2: null, homozygous diploid, competitive growth, glycerol medium (YPG) PMID:23103169
- MLF3: null, competitive growth, minimal medium, Relative fitness score: 1.008 PMID:18622397
- MAK5: reduction of function, competitive growth, minimal medium, Relative fitness score: 1.002 PMID:18622397
- SAS3: null, competitive growth, minimal medium, Relative fitness score: 1.001 PMID:18622397
- YMR141C: null, competitive growth, minimal medium, Relative fitness score: 1.005 PMID:18622397
- GAL83: null, competitive growth, minimal medium, Relative fitness score: 1.019 PMID:18622397
- YNL193W: null, competitive growth, minimal medium, Relative fitness score: 1.029 PMID:18622397
- PMS1: null, homozygous diploid, competitive growth, glycerol medium (YPG) PMID:23103169; null, homozygous diploid, competitive growth, conditions that mimic Phase I of a batch fermentation (equiv PMID:24040173
- PRM2: null, competitive growth, minimal medium, Relative fitness score: 1.019 PMID:18622397; null, homozygous diploid, competitive growth, rich medium (YPD) w/6% ethanol (ETH) PMID:23103169; null, homozygous diploid, competitive growth, synthetic complete medium (SC) PMID:23103169
- AIM9 (Aim9p): null, competitive growth, minimal medium, Relative fitness score: 1.006 PMID:18622397
- FKS3: null, competitive growth, minimal medium, Relative fitness score: 1.001 PMID:18622397
- ORC3: reduction of function, competitive growth, minimal medium, Relative fitness score: 1.004 PMID:18622397
- TSA1: null, homozygous diploid, competitive growth, synthetic complete medium (SC) PMID:23103169
- MTC4: null, homozygous diploid, competitive growth, rich medium (YPD) w/6% ethanol (ETH) PMID:23103169
- INM1: null, competitive growth, minimal medium, Relative fitness score: 1.011 PMID:18622397
- RRT16 (Dubious open reading frame; unlikely to encode a functional protein, based on available experimental and comparative sequence data; partially overlaps verified gene INP52; identified in a screen for mutants with decreased levels of rDNA transcription): null, homozygous diploid, competitive growth, glycerol medium (YPG) PMID:23103169; null, homozygous diploid, competitive growth, rich medium (YPD) w/6% ethanol (ETH) PMID:23103169
- YPL247C: null, competitive growth, minimal medium, Relative fitness score: 1.005 PMID:18622397; null, homozygous diploid, competitive growth, glycerol medium (YPG) PMID:23103169; null, homozygous diploid, competitive growth, synthetic complete medium (SC) PMID:23103169
- SIP3: null, competitive growth, minimal medium, Relative fitness score: 1.004 PMID:18622397; null, homozygous diploid, competitive growth, synthetic complete medium (SC) PMID:23103169
- YNL108C: null, homozygous diploid, competitive growth, rich medium (YPD) w/6% ethanol (ETH) PMID:23103169
- SFB2: null, competitive growth, minimal medium, Relative fitness score: 1.001 PMID:18622397
- SMN1: null, competitive growth, minimal medium, Relative fitness score: 1.019 PMID:18622397
- CYR1: reduction of function, competitive growth, minimal medium, Relative fitness score: 1.006 PMID:18622397
- IMO32: null, homozygous diploid, competitive growth, glycerol medium (YPG) PMID:23103169
- NFS1: reduction of function, competitive growth, minimal medium, Relative fitness score: 1.003 PMID:18622397
- DDR48: null, competitive growth, minimal medium, Relative fitness score: 1.003 PMID:18622397
- HLR1 (Hlr1p): null, competitive growth, minimal medium, Relative fitness score: 1.005 PMID:18622397; null, homozygous diploid, competitive growth, glycerol medium (YPG) PMID:23103169; null, homozygous diploid, competitive growth, rich medium (YPD) w/6% ethanol (ETH) PMID:23103169
- CHZ1: null, competitive growth, minimal medium, Relative fitness score: 1.002 PMID:18622397
- PSE1: reduction of function, competitive growth, minimal medium, Relative fitness score: 1.007 PMID:18622397
- VPS30: null, homozygous diploid, competitive growth, synthetic complete medium (SC) PMID:23103169
- UBX4: null, homozygous diploid, competitive growth, rich medium (YPD) w/6% ethanol (ETH) PMID:23103169; null, homozygous diploid, competitive growth, synthetic complete medium (SC) PMID:23103169
- YCR101C: null, competitive growth, minimal medium, Relative fitness score: 1.008 PMID:18622397
- YBL094C: null, homozygous diploid, competitive growth, rich medium (YPD) w/6% ethanol (ETH) PMID:23103169
- ATG33 (Atg33p): null, competitive growth, minimal medium, Relative fitness score: 1.003 PMID:18622397
- NMA1 (nicotinamide-nucleotide adenylyltransferase NMA1): null, competitive growth, minimal medium, Relative fitness score: 1.004 PMID:18622397
- LAM6 (Lam6p): null, competitive growth, minimal medium, Relative fitness score: 1.017 PMID:18622397
- ILV3: reduction of function, competitive growth, minimal medium, Relative fitness score: 1.006 PMID:18622397
- YDR061W: null, competitive growth, minimal medium, Relative fitness score: 1.011 PMID:18622397
- UGA2 (succinate-semialdehyde dehydrogenase (NAD(P)(+))): null, homozygous diploid, competitive growth, glycerol medium (YPG) PMID:23103169; null, homozygous diploid, competitive growth, synthetic complete medium (SC) PMID:23103169
- SDD4: null, homozygous diploid, competitive growth, glycerol medium (YPG) PMID:23103169; null, homozygous diploid, competitive growth, rich medium (YPD) w/6% ethanol (ETH) PMID:23103169
- FIT3: null, competitive growth, minimal medium, Relative fitness score: 1.001 PMID:18622397
- EMP24 (Emp24p): null, homozygous diploid, competitive growth, glycerol medium (YPG) PMID:23103169; null, homozygous diploid, competitive growth, rich medium (YPD) w/6% ethanol (ETH) PMID:23103169
- RAS1: null, competitive growth, minimal medium, Relative fitness score: 1.002 PMID:18622397
- GPG1: null, competitive growth, minimal medium, Relative fitness score: 1.013 PMID:18622397
- VHS1: null, competitive growth, minimal medium, Relative fitness score: 1.015 PMID:18622397; null, homozygous diploid, competitive growth, rich medium (YPD) w/6% ethanol (ETH) PMID:23103169
- CDC7: reduction of function, competitive growth, minimal medium, Relative fitness score: 1.008 PMID:18622397
- RIM101: null, competitive growth, YPD PMID:23103169; null, homozygous diploid, competitive growth, synthetic oak exudate medium (OAK) PMID:23103169
- ALG14: reduction of function, competitive growth, minimal medium, Relative fitness score: 1.003 PMID:18622397
- YHP1 (Yhp1p): null, competitive growth, minimal medium, Relative fitness score: 1.002 PMID:18622397
- PUL4: null, competitive growth, minimal medium, Relative fitness score: 1.014 PMID:18622397
- YDR095C: null, competitive growth, minimal medium, Relative fitness score: 1.012 PMID:18622397
- ZIP1: null, homozygous diploid, competitive growth, glycerol medium (YPG) PMID:23103169; null, homozygous diploid, competitive growth, rich medium (YPD) w/6% ethanol (ETH) PMID:23103169; null, homozygous diploid, competitive growth, synthetic complete medium (SC) PMID:23103169
- MCD4: reduction of function, competitive growth, minimal medium, Relative fitness score: 1.005 PMID:18622397
- EHT1: null, competitive growth, minimal medium, Relative fitness score: 1.001 PMID:18622397
- TRK2: null, competitive growth, minimal medium, Relative fitness score: 1.03 PMID:18622397
- TSC10: reduction of function, competitive growth, minimal medium, Relative fitness score: 1.005 PMID:18622397
- MNN2: null, competitive growth, minimal medium, Relative fitness score: 1.003 PMID:18622397
- TGL1: null, competitive growth, minimal medium, Relative fitness score: 1.009 PMID:18622397
- RKM5: null, competitive growth, minimal medium, Relative fitness score: 1.003 PMID:18622397
- YVC1: null, homozygous diploid, competitive growth, glycerol medium (YPG) PMID:23103169
- RPT1 (proteasome regulatory particle base subunit RPT1): reduction of function, competitive growth, minimal medium, Relative fitness score: 1.003 PMID:18622397
- YOR268C: null, homozygous diploid, competitive growth, rich medium (YPD) w/6% ethanol (ETH) PMID:23103169
- AHA1: null, competitive growth, minimal medium, Relative fitness score: 1.001 PMID:18622397
- RNQ1: null, competitive growth, minimal medium, Relative fitness score: 1.014 PMID:18622397
- REH1: null, competitive growth, minimal medium, Relative fitness score: 1.001 PMID:18622397
- YMR086C-A: null, competitive growth, minimal medium, Relative fitness score: 1.029 PMID:18622397
- CAT2: null, competitive growth, minimal medium, Relative fitness score: 1.003 PMID:18622397
- HOS4: null, homozygous diploid, competitive growth, glycerol medium (YPG) PMID:23103169
- YNL303W: null, competitive growth, minimal medium, Relative fitness score: 1.01 PMID:18622397
- CCP1: null, competitive growth, minimal medium, Relative fitness score: 1.003 PMID:18622397
- YJR087W: null, homozygous diploid, competitive growth, synthetic complete medium (SC) PMID:23103169
- YBL062W: null, competitive growth, minimal medium, Relative fitness score: 1.003 PMID:18622397
- PHO89: null, competitive growth, minimal medium, Relative fitness score: 1.005 PMID:18622397; null, competitive growth, YPD PMID:23103169; null, homozygous diploid, competitive growth, synthetic complete medium (SC) PMID:23103169
- PSY2: null, competitive growth, minimal medium, Relative fitness score: 1.019 PMID:18622397; null, homozygous diploid, competitive growth, synthetic complete medium (SC) PMID:23103169
- PEX30: null, competitive growth, minimal medium, Relative fitness score: 1.004 PMID:18622397
- OCA6: null, competitive growth, YPD PMID:23103169; null, homozygous diploid, competitive growth, synthetic oak exudate medium (OAK) PMID:23103169
- ULS1: null, homozygous diploid, competitive growth, glycerol medium (YPG) PMID:23103169
- TAH18: reduction of function, competitive growth, minimal medium, Relative fitness score: 1.003 PMID:18622397
- DAK1: null, competitive growth, minimal medium, Relative fitness score: 1.002 PMID:18622397
- DLD1: null, competitive growth, minimal medium, Relative fitness score: 1.058 PMID:18622397; null, homozygous diploid, competitive growth, rich medium (YPD) w/6% ethanol (ETH) PMID:23103169
- EAR1: null, homozygous diploid, competitive growth, glycerol medium (YPG) PMID:23103169
- YGR176W: null, competitive growth, minimal medium, Relative fitness score: 1.003 PMID:18622397
- PIM1: null, homozygous diploid, competitive growth, conditions that mimic Phase II of a batch fermentation (equi PMID:24040173
- HAL5 (protein kinase HAL5): null, homozygous diploid, competitive growth, glycerol medium (YPG) PMID:23103169
- TRZ1: reduction of function, competitive growth, minimal medium, Relative fitness score: 1.002 PMID:18622397
- YDR124W: null, competitive growth, minimal medium, Relative fitness score: 1.004 PMID:18622397; null, homozygous diploid, competitive growth, conditions that mimic Phase II of a batch fermentation (equi PMID:24040173
- NAS2: null, competitive growth, minimal medium, Relative fitness score: 1.006 PMID:18622397; null, homozygous diploid, competitive growth, glycerol medium (YPG) PMID:23103169
- YLR177W: null, competitive growth, minimal medium, Relative fitness score: 1.005 PMID:18622397
- UBC1: reduction of function, competitive growth, minimal medium, Relative fitness score: 1.005 PMID:18622397
- YML6: reduction of function, competitive growth, minimal medium, Relative fitness score: 1.003 PMID:18622397
- CRH1: null, competitive growth, minimal medium, Relative fitness score: 1.008 PMID:18622397
- PIR3: null, competitive growth, minimal medium, Relative fitness score: 1.002 PMID:18622397
- SSK2 (mitogen-activated protein kinase kinase kinase SSK2): null, homozygous diploid, competitive growth, glycerol medium (YPG) PMID:23103169; null, homozygous diploid, competitive growth, synthetic complete medium (SC) PMID:23103169; null, homozygous diploid, competitive growth, conditions that mimic Phase I of a batch fermentation (equiv PMID:24040173
- YAP5: null, competitive growth, minimal medium, Relative fitness score: 1.004 PMID:18622397; null, homozygous diploid, competitive growth, glycerol medium (YPG) PMID:23103169
- YNL165W: null, competitive growth, minimal medium, Relative fitness score: 1.001 PMID:18622397

Child terms with annotated genes: competitive fitness: increased (ethanol) (635)
